Organism: Aspergillus nidulans FGSC A4
Source: Gene Ontology annotations
Aspect: molecular function
Evidence codes: IBA biological aspect of ancestor; IEA electronic annotation

Genes annotated directly (1):
- AN4914: enables, IBA; IEA

GO term: acetate kinase activity
Catalysis of the reaction: ATP + acetate = ADP + acetyl phosphate.
Identifier: GO:0008776
Parent terms: is a kinase activity; is a phosphotransferase activity, carboxyl group as acceptor
